Organism: Homo sapiens
Source: Probes & Drugs

Targets (5):
- BTK (Bruton tyrosine kinase): biochemical pActivity 6.34
- JAK1 (Janus kinase 1): biochemical pActivity 7.28
- JAK2 (Janus kinase 2): biochemical pActivity 8.62; cellular pActivity 6.7
- JAK3 (Janus kinase 3): biochemical pActivity 6.86
- TYK2 (tyrosine kinase 2): biochemical pActivity 7.51

Compound: PD083796
